Bone
Homo sapiens, GeneSigDB

Table 5. v1LDGs: LDGs showing similar expression patterns in tonsil PCs and all or subsets of MM Quantitative gene expression (QGE) was defined as being at 1 of 5 levels. A gene was “?” if all the samples in the group had an absent absolute call (AC)  “+” when all samples had present AC and average difference call (AD) < 1000  “++” when all samples had present AC and AD between 1000 and 5000  “+++” when all samples had present AC and AD between 5000 and 10 000  and “++++” when all samples had present AC and AD > 10 000. Up-regulated LDGs (n = 7) in the tonsil BC to tonsil PC transition are listed first. A hierarchy in the listing of genes was established such that QGE (5 expression levels) increases from top to bottom and from left to right for up-regulated genes and increases from top to bottom and decreases from left to right for down-regulated genes. Although the expression patterns of bone marrow PCs were not used to derive the list of EDGs  the gene expression levels in these cells are provided for reference. Accession numbers are GenBank accession numbers corresponding to the Affymetrix GeneChip probe set for the given gene. Symbols are HUGO-approved gene symbols. TBCs indicates CD19-enriched tonsil BCs; TPCs  CD138-enriched tonsil PCs; BPCs  CD138-enriched bone marrow PCs. The range of QGE levels for genes with variable expression in MM are given as lowest level/highest level.

Tissue: Bone Marrow
Study organism: Human
Platform: affy_HuGeneFL
Source paper: PMID 12393520, Table51

Genes (50):
- ADM (adrenomedullin)
- AMPD3 (adenosine monophosphate deaminase 3)
- ANP32B (acidic nuclear phosphoprotein 32 family member B)
- APLP2 (amyloid beta precursor like protein 2)
- ARHGAP45 (Rho GTPase activating protein 45)
- ATP6V1B2 (ATPase H+ transporting V1 subunit B2)
- B4GALT1 (beta-1,4-galactosyltransferase 1)
- BIRC3 (baculoviral IAP repeat containing 3)
- CAT (catalase)
- CKS2 (CDC28 protein kinase regulatory subunit 2)
- CSK (C-terminal Src kinase)
- CST3 (cystatin C)
- CXCL12 (C-X-C motif chemokine ligand 12)
- CXCR4 (C-X-C motif chemokine receptor 4)
- DDB2 (damage specific DNA binding protein 2)
- DEFA1B (defensin alpha 1B)
- DNMT1 (DNA methyltransferase 1)
- DYNLT1 (dynein light chain Tctex-type 1)
- FCGRT (Fc gamma receptor and transporter)
- FRZB (frizzled related protein)
- FUCA1 (alpha-L-fucosidase 1)
- GPX1 (glutathione peroxidase 1)
- H2AC19 (H2A clustered histone 19)
- H2AC8 (H2A clustered histone 8)
- HMGA1 (high mobility group AT-hook 1)
- HSD17B8 (hydroxysteroid 17-beta dehydrogenase 8)
- IFNGR2 (interferon gamma receptor 2)
- ITGA6 (integrin subunit alpha 6)
- KIAA0513 (KIAA0513)
- MAP4K1 (mitogen-activated protein kinase kinase kinase kinase 1)
- MARCKS (myristoylated alanine rich protein kinase C substrate)
- Marrow_Zhan03_50genes_v1LDGs
- MRPL23 (mitochondrial ribosomal protein L23)
- MRPS27 (mitochondrial ribosomal protein S27)
- NAGLU (N-acetyl-alpha-glucosaminidase)
- NUCB2 (nucleobindin 2)
- PF4 (platelet factor 4)
- PPBP (pro-platelet basic protein)
- PRCP (prolylcarboxypeptidase)
- PTPN7 (protein tyrosine phosphatase non-receptor type 7)
- RALY (RALY heterogeneous nuclear ribonucleoprotein)
- RB1 (RB transcriptional corepressor 1)
- S100A4 (S100 calcium binding protein A4)
- SELENOP (selenoprotein P)
- SNRPB (small nuclear ribonucleoprotein polypeptides B and B1)
- SPINT2 (serine peptidase inhibitor, Kunitz type 2)
- TCN2 (transcobalamin 2)
- TIAM1 (TIAM Rac1 associated GEF 1)
- TIMP2 (TIMP metallopeptidase inhibitor 2)
- TNFAIP3 (TNF alpha induced protein 3)
